Organism: Homo sapiens
Source: TransmiR v3, ChIP-seq

Level 1: binding at a predicted promoter (66):
- hsa-mir-10393
- hsa-mir-10396a
- hsa-mir-10397
- hsa-mir-103a-2
- hsa-mir-12119
- hsa-mir-12136
- hsa-mir-1227
- hsa-mir-1248
- hsa-mir-1289-1
- hsa-mir-129-2
- hsa-mir-1296
- hsa-mir-1302-10
- hsa-mir-1302-2
- hsa-mir-1302-3
- hsa-mir-153-1
- hsa-mir-1538
- hsa-mir-197
- hsa-mir-2467
- hsa-mir-301a
- hsa-mir-3064
- hsa-mir-3163
- hsa-mir-3648-2
- hsa-mir-3650
- hsa-mir-3913-1
- hsa-mir-3913-2
- hsa-mir-3921
- hsa-mir-4295
- hsa-mir-4440
- hsa-mir-4441
- hsa-mir-4477a
- hsa-mir-4485
- hsa-mir-4520-2
- hsa-mir-454
- hsa-mir-4633
- hsa-mir-4659a
- hsa-mir-4660
- hsa-mir-4757
- hsa-mir-4785
- hsa-mir-4793
- hsa-mir-4795
- hsa-mir-486-1
- hsa-mir-5047
- hsa-mir-5194
- hsa-mir-548e
- hsa-mir-548f-3
- hsa-mir-564
- hsa-mir-5696
- hsa-mir-5704
- hsa-mir-6073
- hsa-mir-617
- hsa-mir-618
- hsa-mir-624
- hsa-mir-626
- hsa-mir-6505
- hsa-mir-658
- hsa-mir-670
- hsa-mir-6739
- hsa-mir-6752
- hsa-mir-6789
- hsa-mir-6835
- hsa-mir-6859-2
- hsa-mir-7-3
- hsa-mir-7161
- hsa-mir-8055
- hsa-mir-8076
- hsa-mir-8078

Level 2: binding at a promoter supported by high-throughput data (137):
hsa-let-7i, hsa-mir-1226, hsa-mir-1236, hsa-mir-1253, hsa-mir-1278, hsa-mir-1285-1, hsa-mir-1291, hsa-mir-1292, hsa-mir-1302-4, hsa-mir-146a, hsa-mir-1539, hsa-mir-191, hsa-mir-1914, hsa-mir-2110, hsa-mir-2277, hsa-mir-2909, hsa-mir-30b, hsa-mir-30c-1, hsa-mir-30d, hsa-mir-30e, hsa-mir-3115, hsa-mir-3121, hsa-mir-3136, hsa-mir-3140, hsa-mir-3142,
hsa-mir-3146, hsa-mir-3150a, hsa-mir-3157, hsa-mir-3179-1, hsa-mir-3179-4, hsa-mir-3192, hsa-mir-3199-2, hsa-mir-320a, hsa-mir-340, hsa-mir-3614, hsa-mir-3646, hsa-mir-3651, hsa-mir-3652, hsa-mir-3654, hsa-mir-3662, hsa-mir-3680-1, hsa-mir-378j, hsa-mir-3916, hsa-mir-3939, hsa-mir-3942, hsa-mir-425, hsa-mir-4263, hsa-mir-4315-2, hsa-mir-4434, hsa-mir-4438,
hsa-mir-4448, hsa-mir-4453, hsa-mir-4459, hsa-mir-4470, hsa-mir-4498, hsa-mir-4503, hsa-mir-4504, hsa-mir-4512, hsa-mir-4515, hsa-mir-4639, hsa-mir-4642, hsa-mir-4644, hsa-mir-4651, hsa-mir-4657, hsa-mir-4663, hsa-mir-4676, hsa-mir-4706, hsa-mir-4707, hsa-mir-4720, hsa-mir-4723, hsa-mir-4727, hsa-mir-4738, hsa-mir-4742, hsa-mir-4771-2, hsa-mir-4774,
hsa-mir-4779, hsa-mir-4782, hsa-mir-4786, hsa-mir-4804, hsa-mir-484, hsa-mir-491, hsa-mir-499a, hsa-mir-5000, hsa-mir-5001, hsa-mir-5009, hsa-mir-5089, hsa-mir-5091, hsa-mir-5094, hsa-mir-548ar, hsa-mir-548o-2, hsa-mir-550a-2, hsa-mir-558, hsa-mir-5581, hsa-mir-5582, hsa-mir-562, hsa-mir-578, hsa-mir-579, hsa-mir-581, hsa-mir-586, hsa-mir-588,
hsa-mir-591, hsa-mir-6079, hsa-mir-6125, hsa-mir-627, hsa-mir-630, hsa-mir-632, hsa-mir-636, hsa-mir-644a, hsa-mir-647, hsa-mir-6506, hsa-mir-6508, hsa-mir-6512, hsa-mir-6514, hsa-mir-6516, hsa-mir-659, hsa-mir-6733, hsa-mir-6734, hsa-mir-6755, hsa-mir-6759, hsa-mir-6761, hsa-mir-6766, hsa-mir-6780a, hsa-mir-6812, hsa-mir-6839, hsa-mir-6840,
hsa-mir-6843, hsa-mir-6859-1, hsa-mir-6859-3, hsa-mir-6862-1, hsa-mir-6862-2, hsa-mir-6866, hsa-mir-6877, hsa-mir-7110, hsa-mir-7111, hsa-mir-761, hsa-mir-762, hsa-mir-877

Transcription factor: ZNF891 (zinc finger protein 891)
